Gene list: Smith-Lemli-Opitz syndrome type 2
Species: Homo sapiens
Database: Enrichr library Rare Diseases AutoRIF Gene Lists
Set type: genes associated with a disease
Resource: https://amp.pharm.mssm.edu/geneshot/

Genes (19):
EBP, SHH, MID1, NF1, CHAT, COIL, OTX2, HSD17B7, NSDHL, DHCR7, BMP4, BMP2, COL1A2, MID2, PAX6, SC5D, ARC, COL1A1, SRC
